Regulator: Pax7 (paired box 7)
Species: Mus musculus
Database: RegNetwork

Targets (1):
- Hira (histone cell cycle regulator)
